Organism: Homo sapiens
Source: ChEA3 tissue library, fibroblast
Content: genes co-expressed with the factor in samples of this tissue

Co-expressed genes (300):
RP11-310N16.1, ACTL11P, OLA1P3, HNRNPA1P67, PTP4A2, YBX1P3, LCA5L, SYTL4, RP3-340B19.2, RP11-96C23.11, LGSN, FAM209B, ADRA1A, TNPO3, LYPD5, CDK5RAP1, JRK, VDAC1P4, PDE1B, RP11-567M21.3, EIF1, CAMKMT, CASP16P, AGAP12P, FGF13,
RP11-208P4.1, FAAP20, RP11-481K16.2, MTATP6P27, RBMX2P3, A4GALT, FKBP14, PRAM1, USP9YP4, ZSCAN25, RP11-64B16.2, FAM78A, BDH1, PHOX2A, ABCC6, CEACAM8, MSI1, FTLP2, FTLP6, GOLGA8R, AC019109.1, GRHL1, ATP1B4, LCN15, LRRC49,
ADAMTSL2, TMEM78, RP11-111H13.1, HSPE1P10, TCHP, LA16C-431H6.6, CA5A, ZFP14, RP11-15G8.1, KLHL27, CA13, RPS13P2, LDLRAD1, KLK2, SPRYD7, TMEM145, NFYC, RIT1, CSNK1E, TOP6BL, SLC26A8, SCRG1, LYZ, SLC23A3, RPS11P6,
RP11-624J6.2, PPP1R37, AIRIM, NOS1, GATAD1, CSPG4P12, VDAC3, LINC00933, FAM186A, C1orf167, FFAR2, RP11-124D2.7, LCN12, AGAP9, RHOXF2, ACAD8, RP11-809N15.3, APC2, TRIM16L, MYOZ3, RP11-77H9.1, PRR13P5, ZRANB3, CPAMD8, TMPRSS11BNL,
VPS11, SLC6A20, SGTB, FRRS1L, MAGI2, CRYGS, RNASEH1, NWD1, GLCCI1, RP11-613F7.1, RPL23AP57, DIS3L, RP11-231P20.6, RILPL1, TVP23C, ZNF785, UBAP2, DNAJB5P1, SLC36A3, C8orf48, CYP4B1, DNAI4, LRRC37A2, GREB1, CCDC171,
CTD-2521M24.4, EXOC3L2, MTO1, KLK10, FAAP24, KAT6A, FUT2BP, RP11-480I12.9, ZMYND10, FAM161B, GFOD3P, GUSB, MAP3K13, RPS23P8, KCTD19, CDH17, RAB27A, GPR37L1, SMIM14, ZC3H12B, TMEM266, ARPIN, CHDH, TSLIG3C, LAMP3,
KCNK3, MRPS33, B3GNT5, EMC3-AS1, CHCHD10, MAS1, POU5F1B, ADARB2, CCDC144BP, GALNT9, RP11-234A1.1, KLHL20, APOL6, SLC52A1, IRF2, FCRL2, KLHL26, ZGRF1, SMARCAL1, CDON, TBPL1, AC156455.2, RP11-447H19.2, MRPS10P2, RP5-961K14.2,
TRPM8, APOBEC3G, TVP23B, SLC2A5, ABCA4, ZNF549, ZNF345, IQCN, CLDN16, PEAK3, E2F2, RUNDC3A, PTCHD1, FBXO31, RP11-115A15.4, IGLL3P, ADAM29, TRABD2A, USP6NL, RPL15P3, METTL22, RP11-34P1.1, OPRD1, CDK11A, GSDMA,
RP11-80H18.3, PGA3, CFI, PIGP, FAM149A, RP11-268I9.4, C3orf62, CDHR4, PTGES3L, CX3CL1, BCORP1, A1CF, SYTL1, NGRN, PANO1, ASS1P7, FAM180B, MUC5B, SLC60A1, PLA2G10, MFSD2B, RPS6KL1, AC111200.2, SENP7, L3MBTL2,
TAS2R4, RPS6P20, ACTR3C, ZNF90, ALG3, HNRNPR, ZNF461, ZNF536, SHROOM2, WNT7B, SRSF12, DUSP28, CSF3R, LINC00680, ZBTB3, NKIRAS2, CFAP119, TECPR1, RPL23AP2, LHFPL5, LPO, RPL26P35, ATP5MC1P3, MRPL46, SHROOM4,
RP4-800M22.4, INPP5B, CYP1D1P, CFAP74, ZNF622, FBXO17, RP11-176H8.1, CLNK, BORCS8, NNAT, RP11-112N23.1, RP11-133K1.1, EIF2B4, CARF, CCDC62, TMEM191C, MRI1, SH2D6, RAD9A, CDK2AP2P1, AC074019.2, SPTB, PLA2G6, GUCY2GP, RHOH,
XKR4, PDE4C, FAM74A4, RUFY3, STMN2, BNIP3P37, HAMP, PIF1, TMEM233, YBX1P8, IL12RB1, ZNF223, SIRT7, PPP1R2P10, RP11-749H20.3, TMEM273, CALCRL, TTC22, SLC35F5, RPS4XP3, PLA2G5, OGG1, AGMO, FBXL18, KLRD1

Transcription factor: POU6F1 (POU class 6 homeobox 1)
